microRNA set: Mtcl1
Species: Mus musculus
Database: miEAA, miRTarBase mature

microRNAs (2):
- mmu-miR-3070-3p
- mmu-miR-3070-2-3p
